# cytosine transport

Organism: Pseudomonas aeruginosa PAO1
Source: Gene Ontology annotations
Aspect: biological process
Evidence codes: IBA biological aspect of ancestor

The directed movement of cytosine, 4-amino-2-hydroxypyrimidine, into, out of or within a cell, or between cells, by means of some agent such as a transporter or pore.

Genes annotated directly (1):
- codB (cytosine permease): involved in, IBA

Identifier: GO:0015856
Synonyms: cytosine transmembrane transport
Parent terms: is a pyrimidine nucleobase transport
